ZNF799 (zinc finger protein 799)
Homo sapiens, ChEA3 tissue library, upper GI

Content: genes co-expressed with the factor in samples of this tissue

Co-expressed genes (300):
MYH4, RP3-337H4.6, RPL36AP10, CREB3L2, RARS1P1, KIF25, CNTNAP3P1, SDAD1, CSPG5, RP11-456P18.2, SLF2, RP11-359H18.2, RP11-1396O13.1, RP11-115N12.1, RP11-713C19.2, SYP, RPL5P31, CTC-308K20.4, GAPDHP74, RP11-824M15.3, RPL7P37, RP11-640N20.6, STIM2, RP11-266L9.4, FDX2,
SMPD1, STPG4, SETDB2, SMIM11B, BRAF, ARMC10P1, CGB2, RP11-210N13.1, TBX19, DNAJC11, AC073072.7, SSX2IP, RP13-228J13.5, GASK1A, PRPF40B, C8orf82, CTD-2207L17.1, CGB7, CTB-60B18.22, AC084219.2, TOE1, RPL31P35, DHRS11, C10orf55, AP000350.10,
PLEKHH2, SHROOM2, SH2B2, C4orf51, RPL10P14, PTGER1, BLOC1S4, PPIAP28, ZNF846, EOLA1, AC079922.2, TMEM260, OR2A4, ADORA2A, RP11-481H12.1, HSD17B8, RP11-157F20.1, IL27RA, NFATC2, RP11-64D22.1, ARHGAP6, COMMD8, TP53INP1, FBRSL1, CEP162,
AC006335.11, RP11-417J1.3, SACM1L, TMUB1, IL17RA, TEDC2, TGFB3, WRAP73, POLL, SON, RDH13, DPH1, MTCYBP28, LGALSL, CENPQ, PRR16, POLA2, GNPTG, PHF11, AC096949.1, RPS12P28, TMEM138, TRMO, RP11-170N16.2, CLK4,
AGO3, IFNGR1, AGTPBP1, NKAPL, RP1-273G13.1, TP53I13, ZNF676, ROBO1, NUDT1, ATP13A1, AANAT, RTN4IP1, ADISSP, PRKAG1, ARHGAP25, LSM8, RPL5P17, ECT2L, CCDC68, ACSF3, MICAL2, MMP19, ATF1, HAPLN3, ABCC2,
COL13A1, STT3A, IKBIP, HTR7, JAGN1, RPL23AP66, NSUN5, DPT, MRPL13, PHETA1, ZNF394, EHMT1, NKX3-2, CDCA7L, ZEB2P1, GPR12, SPIN2B, IL15RA, UBA7, TBCAP3, ZBTB9, CFAP70, PRSS37, RP1-101G11.2, RP4-764D2.1,
RPS4X, DHX34, RP1-303A1.1, CHMP7, ATP8B4, AC108059.2, EEF1A1P7, ETV5, TNFRSF1B, RPL36P4, FLAD1, AC130464.1, AC009302.2, CTD-2410N18.5, TSR2, PPP4R3A, RP11-51F16.8, RP11-204K16.1, RP11-152F13.13, HHIP, TSPAN33, CALN1, TMBIM4, SPATA9, DTHD1,
FCGRT, STAM, ERO1B, RDH5, RP11-727F15.14, FCF1, SPN, AQP6, ADAT3, RP11-226L15.1, NAIF1, ADGB, FRG1FP, PIDD1, AP000347.4, H6PD, CLEC3A, KLHL25, RP11-34P13.15, SDK1, GOLGA6L22, LEAP2, SYNGR1, TGFB2, IRF8,
RPL18A, ZNF209P, CTB-187L3.1, LONRF2P2, ZG16B, RP11-341D18.5, IGHV3OR16-13, GTF2IP3, NUDT19P5, ADAM28, AC027612.4, RP11-259G18.1, RP11-198M15.1, LRRC36, DPH3P1, HOXB4, CTD-2290C23.1, ELP1, VSIG8, TNFSF15, ZSCAN25, KBTBD6, CEACAM3, RP11-247I13.3, ABC13-47488600E17.1,
UTP25, RP11-557J10.3, AC005795.1, SLC10A7, AC079807.3, SYCE1, RIPK3, CTC-429P9.4, SYDE1, HNRNPMP1, EEF1DP7, TAGLN2P1, RP1-47A17.1, COX19, DNPH1, RP13-383K5.4, RPL37, RP5-875O13.7, RPL17P44, PHKG2, TFPT, HOMER3, CDHR4, ADAMTS16, NECAB1,
KLRA1P, UNGP1, TMEM185A, VSTM4, WIPI1, SLC25A1P5, H1-1, SYPL2, HOGA1, ZNG1B, TMPRSS6, RP3-507I15.1, IGHD, CH17-60O17.7, C19orf73, RPS23P1, ARSG, H2AC7, PTRH1, IGDCC4, GTF3A, PBX2P1, PPAT, VEGFB, CAT,
CFAP91, GALNS, DNAH9, C5orf34, RP11-1021N1.1, BCL9, SLC25A24, IL10RA, RP4-706A16.3, OXNAD1, EFNA4, CTD-2370N5.3, HNRNPRP1, DNAAF1, CSGALNACT2, DHX58, RPL6P30, LRRIQ1, LRRC71, TEN1-CDK3, CTD-2561J22.2, RHEBP2, RP11-10G12.2, ERICH3, ATP5F1AP2
